Gene list: SREBF2
Species: Homo sapiens
Database: Harmonizome dataset Pathway Commons Protein-Protein Interactions
Description: sterol regulatory element binding transcription factor 2. This gene encodes a member of the a ubiquitously expressed transcription factor that controls cholesterol homeostasis by regulating transcription of sterol-regulated genes. The encoded protein contains a basic helix-loop-helix-leucine zipper (bHLH-Zip) domain and binds the sterol regulatory element 1 motif. Alternate splicing results in multiple transcript variants. [provided by RefSeq, Jul 2013] (NCBI Entrez Gene Database, 6721)
Link: http://www.ncbi.nlm.nih.gov/gene/6721
Set type: interacting protein
Association: protein-protein associations from low-throughput or high-throughput protein-protein interaction data
Measurement: association by data aggregation

Genes (70):
- ABLIM1 (actin binding LIM protein 1)
- ABLIM2 (actin binding LIM protein family member 2)
- ARHGEF1 (Rho guanine nucleotide exchange factor 1)
- ARRB1 (arrestin beta 1)
- ATF6 (activating transcription factor 6)
- ATF7IP (activating transcription factor 7 interacting protein)
- ATXN1 (ataxin 1)
- CASP3 (caspase 3)
- CASP8AP2 (caspase 8 associated protein 2)
- CDK8 (cyclin dependent kinase 8)
- COPS5 (COP9 signalosome subunit 5)
- CREB1 (cAMP responsive element binding protein 1)
- CREBBP (CREB binding lysine acetyltransferase)
- DHCR24 (24-dehydrocholesterol reductase)
- EGR1 (early growth response 1)
- EP300 (EP300 lysine acetyltransferase)
- ERLIN2 (ER lipid raft associated 2)
- FBXW7 (F-box and WD repeat domain containing 7)
- FHL3 (four and a half LIM domains 3)
- GOLGB1 (golgin B1)
- HDAC3 (histone deacetylase 3)
- HINFP (histone H4 transcription factor)
- HNF4A (hepatocyte nuclear factor 4 alpha)
- HSPA5 (heat shock protein family A (Hsp70) member 5)
- HTT (huntingtin)
- INSIG1 (insulin induced gene 1)
- INSIG2 (insulin induced gene 2)
- ITGB4 (integrin subunit beta 4)
- KLF13 (KLF transcription factor 13)
- KPNB1 (karyopherin subunit beta 1)
- LZTR1 (leucine zipper like post translational regulator 1)
- MAPK1 (mitogen-activated protein kinase 1)
- MAPK3 (mitogen-activated protein kinase 3)
- MAX (MYC associated transcriptional regulator X)
- MBTPS1 (membrane bound transcription factor peptidase, site 1)
- MBTPS2 (membrane bound transcription factor peptidase, site 2)
- MED1 (mediator complex subunit 1)
- MED15 (mediator complex subunit 15)
- MED6 (mediator complex subunit 6)
- MRPS6 (mitochondrial ribosomal protein S6)
- MYC (MYC proto-oncogene, bHLH transcription factor)
- NAE1 (NEDD8 activating enzyme E1 subunit 1)
- NFYA (nuclear transcription factor Y subunit alpha)
- NFYC (nuclear transcription factor Y subunit gamma)
- NPAT (nuclear protein, coactivator of histone transcription)
- OS9 (OS9 endoplasmic reticulum lectin)
- PARK7 (Parkinsonism associated deglycase)
- PIAS1 (protein inhibitor of activated STAT 1)
- PIAS2 (protein inhibitor of activated STAT 2)
- PIAS3 (protein inhibitor of activated STAT 3)
- PSMD4 (proteasome 26S subunit ubiquitin receptor, non-ATPase 4)
- RAB11B (RAB11B, member RAS oncogene family)
- RNF139 (ring finger protein 139)
- SCAP (SREBF chaperone)
- SLC4A4 (solute carrier family 4 member 4)
- SMAD3 (SMAD family member 3)
- SP1 (Sp1 transcription factor)
- SPTBN1 (spectrin beta, non-erythrocytic 1)
- SREBF1 (sterol regulatory element binding transcription factor 1)
- SUMO1 (small ubiquitin like modifier 1)
- SUMO2 (small ubiquitin like modifier 2)
- TAF1 (TATA-box binding protein associated factor 1)
- TP53 (tumor protein p53)
- TRRAP (transformation/transcription domain associated protein)
- TTC1 (tetratricopeptide repeat domain 1)
- UBC (ubiquitin C)
- UBE2I (ubiquitin conjugating enzyme E2 I)
- ZDHHC17 (zDHHC palmitoyltransferase 17)
- ZMYM2 (zinc finger MYM-type containing 2)
- ZYX (zyxin)
